Organism: Homo sapiens
Source: Harmonizome dataset GO Biological Process Annotations
Set type: biological process
Association: gene-biological process associations from curated gene annotations
Measurement: association by literature curation

Genes (365):
OR8I2, OR6C4, OR10H4, OR5H2, OR4M1, OR10J5, OR56B4, OR2T10, OR6B3, OR5AS1, OR1G1, OR2D3, OR4M2, OR13D1, OR2Z1, OR5M8, OR10AD1, OR7G2, OR1M1, OR11L1, OR2M5, OR13C2, OR8G5, OR52H1, OR2T12,
OR4F6, OR6Q1, OR52R1, OR10W1, OR10Z1, OR4Q3, OR6C76, OR2L5, OR9G1, OR4N2, OR9Q1, OR9A4, OR5K4, OR8K5, OR11H4, OR6P1, OR52A5, OR51Q1, OR51M1, OR11H2, OR1N2, OR6C75, OR11H6, OR2H1, OR2A14,
OR6K3, OR5K3, OR13C8, OR10A7, OR56A5, OR11A1, OR11G2, OR8K1, OR1E1, OR52W1, OR4S1, OR8B3, OR2S2, OR1N1, OR5A2, OR52K2, OR2T35, OR4F17, OR2AG1, OR7A10, OR8U9, OR5M3, OR5D16, OR51T1, OR13H1,
OR5AC2, OR6N1, OR3A1, OR1D5, OR5AK2, OR2A5, OR14C36, OR2T27, OR4D11, OR8B8, OR5I1, OR56A1, OR4C13, OR2AT4, OR8B2, OR2A25, OR2J2, OR5M9, OR7G3, OR1L6, OR7D4, OR4K5, OR5W2, OR10G3, OR4K14,
OR2L3, OR2B11, OR4F21, OR12D2, OR51E1, OR5B2, OR7D2, OR3A3, OR10K2, OR52N2, OR4P4, OR51E2, OR1S1, OR2G6, OR2W3, OR10H3, OR4C3, OR5T1, OR2Y1, OR6C6, OR10H1, OR9K2, OR5B3, OR52D1, OR5L2,
OR52L1, OR2F2, OR2L2, OR2J3, OR51A4, OR5A1, OR8H3, OR6K2, OR51B5, OR56A4, OR5T2, OR51D1, OR5D13, OR4C46, OR13G1, OR51I2, OR5C1, OR2T33, OR52I1, OR52B6, OR6K6, OR51B2, OR2T5, OR10A6, OR4K13,
OR10G7, OR4C15, OR8U3, OR2T11, OR4C12, OR52N1, OR1J2, OR13C5, OR2T2, OR4K1, OR1A1, OR1S2, OR56B1, OR8B12, OR5M11, OR2B6, OR2G2, OR2T34, OR1I1, OR1J4, OR5J2, OR6N2, OR52E6, OR2A2, OR52N4,
OR7A5, OR51A7, OR2H2, OR5M10, OR6S1, OR2V2, OR4F15, OR6C65, OR4A16, OR4N5, OR8J3, OR10J1, OR52M1, OR5K1, OR2T6, OR4C11, OR5H6, OR4A5, OR9G4, OR13C9, OR52J3, OR51G1, OR51F2, OR5V1, OR2M3,
OR2T8, OR6B2, OR7G1, OR4B1, OR7A17, OR14J1, OR6C74, OR51L1, OR4D9, OR6C1, OR8J1, OR2AG2, OR6B1, OR10G8, OR2AE1, OR3A2, OR1L1, OR10AG1, OR10R2, OR2A12, OR2G3, OR4D1, OR2W1, OR2L8, OR4D10,
OR52I2, OR8A1, OR6C68, OR5P2, OR4L1, OR10G4, OR4D2, OR11H12, OR2C3, OR10A2, OR2M7, OR10H5, OR5B12, OR8D4, OR52E4, OR14A16, OR2AP1, OR2V1, OR5M1, OR4A15, OR5T3, OR6A2, OR10G9, OR5F1, OR51I1,
OR13F1, OR1E2, OR4A47, OR6M1, OR4D6, OR1K1, OR6T1, OR10C1, OR56A3, OR6Y1, OR2T4, OR2A4, OR1L3, OR11H1, OR51S1, OR52E2, OR6C3, OR2K2, OR5K2, OR10H2, OR52E8, OR2B2, OR10Q1, OR2T3, OR1L8,
OR8K3, OR8B4, OR10T2, OR8D2, OR5D18, OR9Q2, OR13A1, OR10A4, OR5D14, OR5P3, OR5H1, OR8D1, OR4K2, OR4D5, OR5AU1, OR1Q1, OR52A1, OR10J3, OR6V1, OR10V1, OR51B4, OR52B4, OR52N5, OR2W5, OR5AP2,
OR13C3, OR51B6, OR13J1, OR52B2, OR10P1, OR5AN1, OR4X1, OR4S2, OR4C6, OR5AR1, OR6C70, OR14I1, OR2L13, OR6F1, OR5B21, OR6X1, OR4F4, OR2C1, OR2M2, OR51G2, OR1C1, OR8U1, OR4K15, OR10S1, OR2AK2,
OR7E24, OR9I1, OR1F1, OR2T29, OR5H14, OR7C2, OR2F1, OR8S1, OR7C1, OR6C2, OR4F5, OR4X2, OR4C16, OR10A5, TAAR5, OR9A2, OR2D2, OR10X1, OR2M4, OR51A2, OR1A2, OR8H2, OR2T1, OR5H15, OR10K1,
OR5B17, OR1D2, OR13C4, OR8H1, OR1L4, OR5L1, OR52K1, OR1B1, OR4K17, OR10A3, OR8G1, OR12D3, OR1J1, OR2B3, OR51V1

Set: detection of chemical stimulus involved in sensory perception of smell
The series of events involved in the perception of smell in which an olfactory chemical stimulus is received and converted into a molecular signal. (Gene Ontology, GO_0050911)
Link: http://amigo.geneontology.org/amigo/term/GO:0050911
